buccal epithelium
Homo sapiens, Harmonizome dataset TISSUES Text-mining Tissue Protein Expression Evidence Scores

Set type: tissue
Association: protein-tissue associations from automated text-mining of biomedical literature
Measurement: association by text-mining

Genes (123):
LCE1C, KRT76, MNT, KRT13, CHST6, TGFBI, FN1, MOSPD3, LGALS7, IVL, ALLC, OPRPN, FLG, STATH, CST2, POLG2, ST3GAL2, NAGK, SLC25A16, CST1, PLAC8, HSPA1L, CLEC3B, KRT4, SKAP2,
HLA-DQA1, NSD2, THEM5, SRI, GIN1, GNPDA1, MUC3A, SFTPB, TGFB3, AHRR, ACP3, GSTT4, GSTT1, STYK1, FGB, BMP4, TGM1, GANC, HBD, ST3GAL1, GSTM1, HLA-DQA2, GSTP1, GJB2, TWNK,
CSPG4, KRT9, ALB, LTF, VSX1, MTRR, AZGP1, TP73, HLA-DPB1, GNE, SNRPN, GALK1, AMELY, AMELX, HBB, FYB1, MUC5B, GJB6, MUC1, POLG, STX8, PAX9, RFX1, NMS, EMD,
IFNL3, DAPK1, WDR20, PARK7, AKAP13, ISG15, CCL25, HGS, PCSK7, EGR2, UROD, HSF4, MGAT4C, SFN, TK1, CDKN2A, MPZ, KIR2DL3, CST4, YME1L1, DEFB4A, LORICRIN, IFT122, DRD4, TERT,
MGMT, ERCC2, PMP22, LY75, GLB1, CLOCK, XRCC1, HNMT, MUC4, FHIT, MUC2, CD2, ENO1, MFGE8, SMARCA4, CPB1, SMARCA2, FUT2, FBL, CXCL8, CDSN, MSX1, ZEB1
